cutis laxa
Homo sapiens, DISEASES (Jensen lab), knowledge channel; confidence from 1 to 5

A skin disease characterized by loose, hanging, wrinkled skin lacking in elasticity.

Identifier: DOID:3144
Synonyms: dermatolysis; dermatomegaly; loose skin
Parent terms: is a connective tissue disease; is a Genetic Skin Diseases

Genes annotated directly: confidence 5, MedlinePlus (12):
ATP6AP1, ATP6V1E1, EFEMP2, ATP6AP2, ELN, ATP6V1A, ATP7A, ALDH18A1, PYCR1, FBLN5, LTBP4, ATP6V0A2
